resveratrol
Homo sapiens, DSigDB

Evidence: PubChem bioassay activity

Targets (36):
- BRCA1 (BRCA1 DNA repair associated): Potency 12.5893 uM
- ATAD5 (ATPase family AAA domain containing 5): Potency 2.9081 uM; Potency 14.581 uM
- NR1I2 (nuclear receptor subfamily 1 group I member 2): Potency 25.1189 uM
- AHR (aryl hydrocarbon receptor): Potency 5.0738 uM; Potency 17.7828 uM; Potency 25.1189 uM
- SMN2 (survival of motor neuron 2, centromeric): Potency 8.9125 uM; Potency 12.5893 uM; Potency 14.1254 uM
- ESR1 (estrogen receptor 1): Potency 0.0088 uM; Ratio Potency (uM) 1.39233 uM; Potency 6.4418 uM; Potency 7.1669 uM
- CYP3A4 (cytochrome P450 family 3 subfamily A member 4): Potency 3.9811 uM
- APP (amyloid beta precursor protein)
- POLK (DNA polymerase kappa): Potency 14.1254 uM
- HTT (huntingtin): Potency 2.2387 uM
- SENP6 (SUMO specific peptidase 6)
- APOBEC3G (apolipoprotein B mRNA editing enzyme catalytic subunit 3G): Average IC50 25.31 uM
- RELA (RELA proto-oncogene, NF-kB subunit): EC50 5.203 uM
- NR0B1 (nuclear receptor subfamily 0 group B member 1)
- ESR2 (estrogen receptor 2)
- GFER (growth factor, augmenter of liver regeneration): AC50_uM 4.021 uM
- PPARG (peroxisome proliferator activated receptor gamma)
- GLS (glutaminase): Potency 5.0119 uM
- SENP8 (SUMO peptidase family member, NEDD8 specific)
- NFE2L2 (NFE2 like bZIP transcription factor 2): Ratio Potency (uM) 15.3553 uM; Ratio Potency (uM) 16.1022 uM; Potency 18.8322 uM; Potency 19.3312 uM
- AR (androgen receptor): Potency 2.7306 uM; Potency 6.9218 uM; Ratio Potency (uM) 21.2396 uM; Ratio Potency (uM) 27.5391 uM
- STK33 (serine/threonine kinase 33): EC50_uM 12.33 uM
- MMP14 (matrix metallopeptidase 14)
- HIF1A (hypoxia inducible factor 1 subunit alpha): Potency 10.0 uM
- TDP1 (tyrosyl-DNA phosphodiesterase 1): Potency 8.0524 uM; Potency 8.1995 uM; Potency 9.2 uM; Potency 10.0 uM
- TP53 (tumor protein p53): Potency 6.3096 uM; Potency 10.0 uM
- NR5A1 (nuclear receptor subfamily 5 group A member 1)
- MITF (melanocyte inducing transcription factor)
- EHMT2 (euchromatic histone lysine methyltransferase 2): Potency 7.9433 uM
- CASP3 (caspase 3)
- NFKB1 (nuclear factor kappa B subunit 1): EC50 5.203 uM
- NR1H4 (nuclear receptor subfamily 1 group H member 4): Potency 24.5442 uM
- UBE2N (ubiquitin conjugating enzyme E2 N)
- NPC1 (NPC intracellular cholesterol transporter 1): Potency 18.3564 uM
- SENP7 (SUMO specific peptidase 7)
- MAPT (microtubule associated protein tau): Potency 8.9125 uM; Potency 10.0 uM; Potency 17.7828 uM
